GO term: collagen trimer
Species: Canis lupus familiaris
Database: Gene Ontology annotations
Description: A protein complex consisting of three collagen chains assembled into a left-handed triple helix. These trimers typically assemble into higher order structures.
Identifier: GO:0005581
Parent terms: is a protein-containing complex
Child terms with annotated genes: fibrillar collagen trimer (8); FACIT collagen trimer (3); transmembrane collagen trimer (1); network-forming collagen trimer (8); von-Willerbrand-factor-A-domain-rich collagen trimer (7); collagen type XIX trimer (1)
Aspect: cellular component
Evidence codes: IEA electronic annotation

Genes annotated directly: part of, IEA (8):
COL1A1, COL4A1, COL4A2, COL4A3, COL4A4, COL4A5, COL4A6, LOX

Further genes annotated to more specific terms (22):
COL5A1, LUM, COL10A1, COL9A3, COL27A1, COL3A1, COL6A5, COL16A1, LOC610614, COL5A3, COL28A1, COL6A6, COL21A1, CCBE1, COL19A1, COL1A2, COL8A1, COL6A1, COL6A3, COL5A2, COL6A2, COL9A1
